Organism: Homo sapiens
Source: Harmonizome dataset GeneSigDB Published Gene Signatures
Set type: PubMedID
Association: gene-PubMedID associations by PubMedID of publication reporting gene signature
Measurement: association by data aggregation

Genes (9):
- ARSD (arylsulfatase D)
- CFAP58 (cilia and flagella associated protein 58)
- DOK4 (docking protein 4)
- HBA1 (hemoglobin subunit alpha 1)
- OR2H2 (olfactory receptor family 2 subfamily H member 2)
- SPTLC3 (serine palmitoyltransferase long chain base subunit 3)
- ST6GALNAC1 (ST6 N-acetylgalactosaminide alpha-2,6-sialyltransferase 1)
- THADA (THADA armadillo repeat containing)
- TOM1L1 (target of myb1 like 1 membrane trafficking protein)

Set: 18338247-SuppTable5
Study: PMID:18338247
Link: http://genesigdb.org/genesigdb/signaturedetail.jsp?signatureId=18338247-SuppTable5
